Set: endothelial cell development
Species: Homo sapiens
Database: Harmonizome dataset GO Biological Process Annotations 2025
Description: The progression of an endothelial cell over time, from its formation to the mature structure. (Gene Ontology, GO_0001885)
Link: http://amigo.geneontology.org/amigo/term/GO:0001885
Set type: biological process
Association: gene-biological process associations from curated gene annotations
Measurement: association by literature curation

Genes (25):
- AMOTL2 (angiomotin like 2)
- CDH5 (cadherin 5)
- CNKSR3 (CNKSR family member 3)
- COL18A1 (collagen type XVIII alpha 1 chain)
- EZR (ezrin)
- F2RL1 (F2R like trypsin receptor 1)
- GSTM3 (glutathione S-transferase mu 3)
- ICAM1 (intercellular adhesion molecule 1)
- MARVELD2 (MARVEL domain containing 2)
- MSN (moesin)
- MYADM (myeloid associated differentiation marker)
- PDE2A (phosphodiesterase 2A)
- PDE4D (phosphodiesterase 4D)
- PECAM1 (platelet and endothelial cell adhesion molecule 1)
- PPP1R16B (protein phosphatase 1 regulatory subunit 16B)
- RAP1A (RAP1A, member of RAS oncogene family)
- RAP1B (RAP1B, member of RAS oncogene family)
- RAPGEF1 (Rap guanine nucleotide exchange factor 1)
- RAPGEF2 (Rap guanine nucleotide exchange factor 2)
- RAPGEF3 (Rap guanine nucleotide exchange factor 3)
- RDX (radixin)
- ROBO4 (roundabout guidance receptor 4)
- SLTM (SAFB like transcription modulator)
- SOX18 (SRY-box transcription factor 18)
- STC1 (stanniocalcin 1)
